Fusion protein FGFR3-TACC3 (FGFR3-TACC3)
Therapeutic Target Database, clinical trial target

Gene: FGFR3-TACC3
Synonyms: FGFR3-TACC3 gene fusion; FGFR3-TACC3
Function: An oncogenic function in respiratory epithelium.

Drugs by highest clinical status
Investigative: PD173074 (inhibitor)
